Organism: Bos taurus
Source: Gene Ontology annotations
Aspect: cellular component
Evidence codes: IBA biological aspect of ancestor; IEA electronic annotation; ISS sequence or structural similarity

Genes annotated directly (5):
- MCU (mitochondrial calcium uniporter): part of, IEA
- MCUB (mitochondrial calcium uniporter dominant negative subunit beta): part of, IEA
- MICU1 (mitochondrial calcium uptake 1): part of, ISS; IBA
- MICU3 (mitochondrial calcium uptake family member 3): part of, IBA
- SMDT1 (single-pass membrane protein with aspartate rich tail 1): part of, IEA; ISS; IBA

GO term: uniplex complex
A calcium channel complex in the mitochondrial inner membrane capable of highly-selective calcium channel activity. Its components include the EF-hand-containing proteins mitochondrial calcium uptake 1 (MICU1) and MICU2, the pore-forming subunit mitochondrial calcium uniporter (MCU) and its paralog MCUb, and the MCU regulator EMRE.
Identifier: GO:1990246
Synonyms: mitochondrial uniporter complex; mitochondrial uniporter holocomplex
Parent terms: is a calcium channel complex; is a inner mitochondrial membrane protein complex
